# EGR1 HCT116 HG19

Organism: Homo sapiens
Source: ChEA3, ENCODE ChIP-seq library
Content: genes bound by the factor in one ENCODE ChIP-seq experiment

Putative targets (1628):
FBXO17, TTC33, FUT4, FAM168A, KLF13, ANKEF1, CARD8, CDK13, MCM3AP-AS1, DUSP6, BOK, AAMP, GM2A, HSD17B4, CAMLG, TRPV3, CASP9, SERPINB1, TNFAIP3, TPGS1, CLP1, ZNF557, RWDD2A, GABRD, VTRNA1-1,
PSMB5, CCDC9, KCTD2, ATRN, TXN, PHKA1, MIR3124, RSRC2, MIPEP, MBLAC2, VMA21, UGCG, ERH, ARF3, SERTAD1, PKD2, RCOR1, ESPL1, RICTOR, SDCBP, LYSMD3, MAP1LC3B, SSBP1, TJP1, ABCD3,
SLC9A8, ESYT2, RNU4ATAC, KLHL8, TPT1, PJVK, CDKN2AIP, TECPR1, ZNF414, SLC4A3, PFDN2, ARPC4, C2CD5, FARP2, FAM20B, VWDE, PHIP, WDR13, FGF22, ARRDC4, RTN4RL1, AK4, TMCC2, GXYLT1, DOT1L,
OSMR, PSMD13, SLC25A28, CEBPA, PPP1R13B, PNRC2, TM9SF4, FAM86FP, MCF2L2, ATG12, SFPQ, SHROOM1, UACA, SEL1L3, CLPX, ATP11B, SPRYD4, CLTC, ACBD7, FRMD6-AS1, GTF2IRD2, PSEN2, ST3GAL5, TXLNA, DIRAS3,
SLU7, ZNF318, ZMYM6, COL9A2, AP3S1, PAK1, SRD5A1, GTF2B, HACD2, PPP1R3F, TPM4, ZNF16, ZNF410, WNT1, KDM2A, UBA52, SLC12A2, SFXN2, GBX2, ATP5PD, PGM3, DLG4, ODAD3, TTC3, CARS2,
TMEM131, THRB, BTBD1, RALA, FPGT-TNNI3K, ALDH5A1, RPRD1B, CEP72, DOP1A, NFXL1, FANCC, YES1, DHX35, PHF8, HLCS, SIGIRR, LEMD2, ARPC4-TTLL3, EPC1, PPARD, ANGPTL4, NINJ1, ATP1A3, ZNRF3, ZBTB17,
ARRB2, MINDY2, PGM2, MCIDAS, PTPN21, FRG1, DCBLD1, PLPP6, NDFIP2, ASPNAT, ZYG11B, DNAJC7, GABPB1-IT1, SLC25A53, NUB1, RNF114, STAT1, ARHGEF26-AS1, DEPDC5, TRMT1, KBTBD6, TMEM18, SLC9D1, SRFBP1, FOSL2,
NIPSNAP1, CIBAR2, DCLK2, ATP1B1, TMOD2, ARPC5L, SCN8A, ZNF652, THBS1, PPP1R21, LY6E, SMYD5, IFT88, SNTB2, CRY2, FKBP1A, FZD5, PDXK, WRAP73, RPRML, CTHRC1, ZDHHC12, NUP35, CTDSPL, SNX27,
TSPAN17, MEX3C, VPS45, PPP6R3, PCK2, AP4M1, ATP6V1G1, UBL3, ENSA, MINPP1, PAK4, DBF4B, PKP2, HEMK1, TECR, ERCC6L2-AS1, UBE3B, FCHSD2, ARFGAP2, CD59, RAB33B, MIR658, WASF3, DCAF7, NOD1,
ZNF584, ACAD9, RNF125, AP2B1, LSG1, KPNA1, SAMD8, PTP4A1, DIAPH1, PTGR1, CWC15, SIRAL2, PPCS, HOXA11, MRPS33, TBC1D10A, ARMC2, ZNF48, WIPF2, CDC26, MPC1, PTGES2, RMI1, SLC11A2, ATP6V0A1,
WDFY1, PSMD8, SPOCD1, BLTP3B, HNRNPF, ZNF24, CXXC5, E2F6, EIF2B2, LAPTM4A, MYLK-AS1, ZNF484, OAZ1, GPATCH8, NUP133, TIPARP-AS1, ARL1, MRPL10, PIK3R1, RING1, MIR3180-4, OSBPL1A, SP4, DCXR, ANAPC13,
SIRT1, HOXB9, DET1, KLHL22, ZNF747, ZFP37, TRIM5, DYNLT2, ZDHHC16, NFKBID, CHMP4B, ALKBH1, STK10, CENPW, MAOB, TRIM2, SMS, OGDHL, VTA1, ICOSLG, LCMT1, RNF216P1, POGLUT1, NME1-NME2, B3GALT4,
ZC3HAV1L, TTC21B, BRK1, SYP, ATP6V0A2, FGFRL1, HGSNAT, SLC25A4, COG1, PKMYT1, CCSER2, SMARCA5, FUBP3, HSPA8, RAPGEF6, ATP12A, PRPF40B, GAN, WDR41, CLIC4, NPW, ATP5ME, LENG8, SERGEF, HNRNPDL,
ZNF33B, PRKN, LEPR, CHAMP1, BOD1, NOM1, ZDHHC17, UCHL3, SLF2, SPRY3, MED9, FYCO1, RBBP7, TSGA10, ZC3H14, FRS2, PJA1, ETV4, G6PD, GSK3A, IDUA, RPL13AP5, KLF5, UBL4A, IDS,
GJA3, RTKN, CSAD, GPR157, PANK4, DHCR24, PLAUR, GPX4, MCTS1, DNAJC21, FHIP2A, KDELR3, TSTD1, SYT12, SAMD4A, LARS2, PLA2G15, ACCS, MIR3180-5, RNF32, CD151, CHST15, ZNF664, MATR3, ZNF160,
HAX1, TBC1D17, HEBP2, WDR25, MAN2A1, TMEM52, DRAP1, ZBTB34, SPTSSA, GNG12, YWHAB, ZNRF1, KCTD11, FBXO15, COL6A4P1, UGT8, KCTD17, SMIM10L2A, IFNGR1, SLC66A2, BLOC1S5-TXNDC5, LCOR, SMPD1, YAF2, MTX3,
HDAC11, TOPORS, CMTR2, KLF2, SCAP, NUMB, MIR4442, SPPL3, CASD1, DTNB, BLZF1, TMT1B, CCNI, EMC2, THRAP3, DNAJC5, DHX38, TYW2, SNAPC2, SSX2IP, CYLD, PDCD2L, ZNF281, PPFIA1, INKA2,
ZC3H18, OSBPL2, ARAP2, TP53I11, ATF7IP, SLCO4A1, KEAP1, MMUT, TFRC, FH, FARS2, ZNF768, ERGIC3, ACTN1, PGGHG, NCAPD2, USP27X, ZNF34, CLIP4, RUFY1, PMF1, NIBAN1, TUT7, SDF4, RPL3,
LHX4, MCRIP2, CYP51A1, SPA17, SGMS2, LRWD1, PCOTH, UBASH3B, RPP38, BCCIP, MPP2, LNP1, PXMP2, UQCRC2, SURF2, B4GALT4, KDM4D, ATAD2, METTL16, PNMA1, ARFGAP3, TOMM34, IMPACT, NOS1AP, GCLM,
FNDC3A, CDK17, DBNDD2, CAT, ERVK13-1, TGFBR2, CCNK, MORN1, OBI1, SLIRP, PDGFA, SNX11, ZBTB37, TMEM208, ZNF740, CHURC1-FNTB, TSLIG3C, BZW2, CSNK1G1, SMCHD1, WDR1, RUSC2, SENP6, RECQL5, PTPN1,
CXCL3, UXS1, PIGF, TBCD, THAP12, TFAM, MKI67, GBE1, IREB2, PINX1, PRKRA, CNN3, TIMM17A, MIR3188, MARK3, PRICKLE4, NPLOC4, RBM39, ACSL4, BCDIN3D, SF3A2, FOXM1, ZFAND3, ESPN, SCARB2,
TDRKH, NUDT4B, STAMBPL1, COPS7B, TBC1D31, SUPT3H, DUSP5, UBC, PDHA1, BABAM2, HBP1, WRNIP1, CAMK2D, FAM131A, PDE12, MIR4515, PRDM15, ZBTB33, TMEM150A, POC1A, PDLIM7, TSC22D2, LRRIQ3, COX5A, REV1,
MIR212, MASTL, XIAP, OTUD7B, SELENOK, EARS2, CREBL2, MYH9, MAP3K6, DNAJC11, AFF4, CRNDE, BRIX1, MSMO1, PPM1J, KIF16B, NR1D1, JAGN1, SURF1, MIR4787, CMC4, ATP1A1, CYP2U1, RPL13A, DNAJC22,
GCH1, SBNO2, GMDS, KDM1A, PCNT, EEIG1, MTX2, SLC35E1, ARHGAP26, THNSL1, HOOK1, DNAJC15, ZNF335, WDR7, DYNC2I1, MED8, MICU2, EIF1B, TENT5A, TRIB1, RIN1, GADD45B, MAPK1, ITPKA, PIGX,
DICER1-AS1, ERF, DLD, THOP1, IGSF9B, ALDH3A2, CIBAR1-DT, PPME1, CEP19, B3GNT4, SLC36A4, RASA1, ELK1, ABLIM2, WDFY2, RAB3GAP1, CYB561D1, FRAT1, CNOT2, CTDNEP1, LINC00265, GSN, SEC62, EIF3B, SMC5,
TSN, SEPTIN11, RIF1, NUDT16L2P, PCBP2, KPNA3, PTMS, ANKMY2, USP4, DYRK3, FBXL9P, ZNF234, PAQR4, SCO2, SLC35A1, KLK7, MIRLET7BHG, PHF13, GNS, CD58, ACTR10, CCDC82, HMGCL, CPEB4, MIGA1,
DUSP13B, CAMSAP1, NTHL1, PTBP1, PRUNE2, SLC2A4, PHETA1, RFX2, HNRNPK, USP42, TMX4, ZNF41, ENPP5, ANKS1A, SCARNA2, HOMER1, SLC25A5-AS1, RBM25, TP73, SERPINB9, OSBPL6, STRADA, SOWAHC, COIL, PRIM1,
PPP2R5A, S1PR5, ITGB8, ARL3, CXXC1, CEMIP2, WASF1, PPIL6, ZNF613, ITGB3BP, PARP4, SEMA6A, TXNDC12, TMEM126A, SNHG9, GLRX3, SSR3, SNX18, STRN, ARHGEF26, SLC7A2, KCNK5, SCAF11, NKTR, FANCB,
KCTD10, RNASEH1-DT, TMEM25, BOK-AS1, PDCD7, FAN1, IFT20, PPP2R3A, ZNF350, TSSK6, INTS4, MYO10, PMPCA, DYNLRB1, LYSMD2, KDM3A, ZNF575, LMF2, FKBP1A-SDCBP2, MRPL51, KIAA0319L, SPAG7, ENOPH1, RNASEH1, ODAD4,
BICD1, HNRNPLL, SEMA3C, KRT23, CAND1, MKKS, SASS6, ERCC5, RSBN1, DICER1, ITFG1, RAD51AP2, H2AC4, TSC2, NAF1, SNRNP35, CENPU, RBKS, NUP188, MAN1A1, NAB1, NPAS1, IMPDH2, CDS1, NUDT4,
FMNL2, TBL3, PDSS2, LIG3, NCAPG2, MBD5, CGB7, PRAF2, MPC2, ZNF70, STARD7, PIGM, STARD4, ATG4B, EPAS1, TNIK, ODF2L, BMI1, ZNF280B, APRT, PAXBP1-AS1, CDC42BPG, USP22, RUNDC3B, PANK3,
FER1L4, HIRA, PJA2, TUBA1A, AKR7A2, YTHDF1, CREB1, CNOT9, LGMN, FNIP1, TMEM50B, EZH2, GPR37, NOXA1, NOTCH3, THYN1, CACNA1H, LAMP1, CCNT1, RER1, PDE4A, DIDO1, ALG12, GNG5, TPMT,
PSME3IP1, FSCN2, ASPH, HMG20B, RHOBTB3, EMP2, FANCE, CD164, DEGS1, PHKB, NUP107, RAB7A, NAA16, ZNF816, TMED7-TICAM2, NPDC1, MVB12A, POLE3, GOT1, LSS, RHBDD2, TCTN3, SETX, TMEM120A, CAMTA1,
ZNF688, QRICH1, KIF13B, RECQL4, HIP1, TTI1, USP31, GABARAP, LIPT1, ZNF644, ABI2, DSTYK, ZDHHC23, KNTC1, TAF1C, HACD1, SLC39A9, PRR14L, COXFA4, SPATA2L, NCAPH2, LASP1, CHAF1B, ORAI1, ZCCHC12,
UBE2B, RC3H2, RFX3, CPPED1, MAGI1, TMEM192, POFUT2, WWTR1-AS1, NELFA, FGFR1, ST14, STIP1, EXD2, POLE, MXRA7, FBXO31, CHRNB4, ASB1, SNAI1, SMARCD3, YEATS2, NSUN2, SNRPA1, APEX1, RAD1,
CLCF1, BRIP1, MTERF2, INTS1, MAP3K1, AP1G1, ECH1, ME1, ITGAV, UBA2, HERC4, PMF1-BGLAP, LY6E-DT, RPS3A, MBD2, PLEKHA4, MYH10, PABIR2, ILDR1, RNF19A, RPL26, AGTRAP, SSH3, SOCS4, AMOTL1,
NUMBL, KBTBD2, SLC22A4, UAP1, VPS18, LRP10, DDX59, SEH1L, TRAIP, KCNMB4, VPS37B, CIBAR1, MAP2K4, RPS27, PLXNA3, LSM14B, PRELID2, PRKCD, ATP5MK, TRMT13, MSL3B, EZR, UBE2E3, LYNX1, MACROH2A2,
SYT5, SLC12A4, RGS10, ATIC, SAP30, CUX1, GSPT1, SLC37A3, MIR132, TWSG1, VASP, XKRX, PIP4K2B, MAN1A2, EXD3, YIPF3, GLI4, SH3GL3, KCTD12, VPS13C, MAPT, EXOSC1, RCAN1, FDX1, ENKUR,
TIMCC, RNF139, RNASEK, MIF4GD, VWA3B, RPL22L1, SEPTIN10, TCEA1, RP9P, BNIP2, MNT, PRPSAP1, POLR3H, GLIPR1L1, LRATD2, ATP9B, EP300, MIB2, OGG1, WARS1, AKT1S1, DNAJA2, HOXA11-AS, ZCCHC9, CIPC,
GNG10, GNPNAT1, MRPL55, MND1, LRRC27, GABPA, AXIN2, SIN3B, KLF14, MIR639, MED14, SH3BP5L, ANKRD54, MRPL47, APOM, ZNF821, ENTR1, TCAF1, MZT2B, CAPN7, MSTO1, STRIP1, ACAD8, KHDC4, LRIF1,
PTP4A2, AUH, MMAA, C1D, DOK1, ZNF816-ZNF321P, ALKBH4, GRK6, FIZ1, RNASET2, THUMPD3, EPB41L2, DEPDC4, PPM1B, STYX, ZNF653, CHD4, DHRS13, TMPO, IPPK, USP37, CBL, GOLGA7, SGO2, CKS2,
KIF15, DOLK, ATXN2L, PRPF4, CD63, MALAT1, FPGT, TMEM41B, ZNF33A, KBTBD11, PPP3CB, NEDD4, CRCP, ECI2, NOP53, ISOC1, ARID4B, EEF2KMT, DCUN1D3, CCDC71, CERS6, LYRM4, NT5DC3, MDK, TMEM187,
LRRC56, NFE2L2, FUS, NRGN, FNDC4, LRRC14, MCRIP1, DAPK1, ZBTB8A, RNF4, SYDE2, ATP6V0D1, TOR1A, JRKL, KLF10, CHURC1, CISD3, DMTF1, GJB3, KLK13, MRPL40, CENPN, EDEM2, RNFT1, PHF14,
SLC50A1, CHRAC1, PPP1R9A, FAM76B, USE1, PNPLA5, GOLT1A, UIMC1, GLDC, PRELID3A, CMAS, LRRC20, SAP30BP, RRM1, MFGE8, ZNF585A, MICAL1, PNKD, MELTF-AS1, CREB3L2, QTGAL, PPP2R5C, GAREM1, AIDA, BTBD9,
ICAM5, DEXI, KIAA1143, CBX7, RPS24, NIT1, SLC29A2, NME6, NME7, SLC36A1, RSPH3, HDHD5-AS1, MOSPD2, CRELD2, TMEM222, EAF1, KAT7, DENND4A, SNAPIN, ZMIZ2, STK26, EDC4, ATP5MC1, PGD, BICD2,
RGL1, GGPS1, SLC2A1, TOMM70, HCFC1, SRPK1, COPS7A, FANCA, C1QL4, SNHG4, ING2, GPR107, RRAGC, DENND1A, KCTD13, DNALI1, SLC27A2, P4HTM, CEP63, GAS5, LIG1, MB21D2, FAIM, RASA2, ZNF280C,
YTHDF2, FOXA3, AMACR, HNRNPL, TLNRD1, PIGP, PPL, MICU1, PCBP1-AS1, GALNT2, ZNF354B, IL6ST, MARK2, HMGA1, SLC30A6, MPDU1, ACADVL, SDHAF1, ING4, GTPBP10, MOCS2, LRRC41, DKKL1, LMTK2, HMGN1,
LMNB1, INTS10, NAPA, CASP2, FAF1, RAB12, GNL2, WDHD1, NME1, DDX20, PXN, ATG16L1, SNORA78, BTBD2, AVPI1, CD274, SQLE, ERICH1, SEC22C, ZNF524, HNRNPUL1, SERPINB8, TMEM158, MRPL50, TXNL4B,
FCHSD1, GABPB1, ADGRE5, LCLAT1, AKAP11, SLC12A2-DT, USP32, CCND3, ANKRD63, LDLRAP1, MCTP1, AMZ2P1, NDUFB6, FNTA, CDC45, DENND1B, AGTPBP1, HECTD2, NTAN1, WDR44, PIMREG, GGNBP2, HEY2, PARD6B, TUBB2A,
KCTD5, UBXN2B, NAMPT, OSGEP, ZC2HC1A, TNFAIP1, RASSF8, FARSA, CLDND1, EIF4G1, EEPD1, ZNF615, REL, DPY19L1, RFESD, ZNF175, ZNF189, TTPAL, GPC1, SRXN1, METTL3, KDSR, ARHGAP40, FAM3C, CHD1L,
TMEM231, NUP54, TMEM171, MANEAL, POLR1C, SCN3B, SH3BGR, METTL6, POLR3G, MIR760, UFC1, HMGN2, RPS11, JUND, MYO9A, SCYL3, ACO1, RIC8B, MRPL15, BCKDK, CEP95, CSTF3, PCLO, DENR, RNH1,
LDLRAD3, RBM20, LITAF, ID2, EID2, TRIM15, EIF5A, MAPK6, REL-DT, SLC66A1, ADRM1, ZFP14, SETD3, WDR59, TIMP1, ZNHIT1, ZFAND4, GHITM, MIR1281, TGFBR1, AGAP3, RAB8A, RAD23B, PDIA6, ST8SIA6,
MIR2110, WDR6, BZW1, USF1, FUZ, RERE, NCDN, ZMYND12, ZNF764, ALG13, CLUH, IL11RA, RASAL1, MRC2, TTC14, MACROD1, EFCAB7, FAM234A, ARRDC2, NINL, UFD1, NOAZFP, CARM1, DUSP2, TMEM87B,
TMEM144, BYSL, CARMIL1, USP43, AEBP2, MYL5, ACTR8, HADHA, METTL22, NOL11, UQCRH, PTPRE, WTIP, TADA3, CHIC2, ATP6V1C1, CRIPT, XPO6, U2AF1, PCM1, PPFIA3, FAM47E, RASSF3, TOP2B, NACA,
DNAJA1, TMED10, NEDD4L, UBE2I, CNBP, SKIL, PLEKHJ1, ITGA2, PHKA2, C2CD3, SLC25A6, PRKCSH, KBTBD7, NUDT14, NIPAL1, ATP13A1, TMED7, ACADM, PCCA, SPTSSB, TEF, ARMC5, MSTO2P, TARS3, IL13RA1,
FYN, USP15, GNPAT, ANXA3, TMEM135, FHIP1B, TMEM131L, PCBP1, RPLP2, KLF16, BROX, DCUN1D2, USP11, MED20, DONSON, ACTL6A, RASGEF1B, ALAD, TMEM9B, SNX30, EIF3A, UBFD1, ARHGAP42, FIGNL1, UPF3A,
HIBADH, SLC9A2, PRKACA, MRPL52, IGBP1, RNPEP, TRRAP, DNAH14, KDM5C, ABCC5, SFT2D1, FBXW5, DPH1, PLBD2, TUBA1B, VPS26A, EMC4, ZNF786, ABCA12, NDUFV3, FAM86C1P, DCAF11, IPO8, SMPD2, HSPA4,
BAIAP2, MGST3, MIR4470, DCAF6, AP2M1, SMAGP, MSH2, ZC3H15, ERC1, OSBPL8, NAA35, MARCHF5, MCOLN3, RSPRY1, CDK5RAP2, GPKOW, ARHGEF10, LONP2, RBFA, CIRBP, EMD, SHOX2, C8G, CNOT3, PDCD11,
ST3GAL1, ARPC5, TUG1, NUDT3, ZNF599, WBP4, ISL2, BRCC3, TRIM62, CEP170B, SPRY2, DOCK3, CENPQ, DYNC2I2, CDC40, PNISR, PDGFC, GCSH, SNORD74, SECISBP2, STAMBP, H6PD, EIF1B-AS1, BCAS4, CEP131,
TRAM2, SYNJ1, JPX, MARCHF10, MLEC, ZCCHC3, RLF, RNF145, AGA, HNRNPD, CXADR, TMEM134, TRAPPC6B, ADAR, SELENOW, B4GALT1, TENT5C, LMBR1, ZNF517, BACH2, MTCP1, POLG, HERPUD1, PABPC1L, UFL1,
LENG1, ZFYVE27, ARF5, KDM7A, BRWD1, SPATA24, SLC30A7, ING5, CCDC3, ULBP1, CPOX, ZSWIM6, ACTRT3, ALKBH6, ANXA5, COXFA4L2, EPS8L1, SIRT3, SEMA4F, RPL34, UROS, DENND2C, MAPK1IP1L, DDX5, ANGEL1,
IGF2BP3, NKIRAS2, CCDC124, TOR1B, SZT2, ZNF649, SNHG8, GTSF1, ATP5PF, RNF168, LEPROT, UBXN1, FBXO6, CPEB3, RNF121, PLIN5, CEP57, DNPEP, TIMM21, NDUFB5, MYO1D, TRA2B, CCDC57, EFNA3, SLC37A4,
DDX10, RWDD3, FBXW8, PKD1, PLOD3, DMWD, IRF5, SYTL1, LGALS8-AS1, UBE2L3, MKNK1, LYRM1, IL4R, MED10, BPNT2, CARD8-AS1, SYN1, AFTPH, FAM110C, AGO3, SNORA24, LRRC46, SLC35D4, STARD9, CTDSP2,
B3GALT6, NDUFA13, TBC1D2, TIPE1, CCDC92, HADHB, WDR27, CRADD, PIK3C3, MSLN, LRRC1, BTF3L4, CTNNB1, ADGRG6, SUN2, FBXO38, MAK16, POLA1, TMED1, RPS2, ZNF3, PABPC1, FBXL4, TMEM161B, RNF24,
IQCC, DNAJC2, SACK1F, ACIN1, FAM120AOS, PALD1, EEA1, PNRC1, METTL21A, BLOC1S5, COX5B, ACSL3, RAN, IFT122, B3GALNT2, ALG11, GLYCTK, GTF2E2, KDM1B, TMEM181, GPR137B, PTGER2, POLA2, MBD4, THAP4,
HACE1, LAP3, EPC2
